microRNA set: Fign
Species: Mus musculus
Database: miEAA, miRTarBase mature

microRNAs (16):
mmu-miR-452-5p, mmu-miR-677-5p, mmu-miR-875-5p, mmu-miR-743a-3p, mmu-miR-466i-3p, mmu-miR-329-3p, mmu-miR-181a-5p, mmu-miR-362-3p, mmu-miR-1306-5p, mmu-miR-124-3p, mmu-miR-466f-3p, mmu-miR-1952, mmu-miR-697, mmu-miR-743b-5p, mmu-miR-743b-3p, mmu-miR-448-5p
